PALS2 (Homo sapiens): relations recorded in MSigDB transcription factor motif sets

PALS2 has its expression controlled by ATF2; CEBPA; CEBPB; ESRRA; FOXC1; FOXF2; FOXO3; FOXO4; GCM1; HLF; LEF1; NFIL3; PAX2; PAX4; PDX1; POU6F1; RORA; SRY; STAT5A; STAT5B.